Set: {schizophrenia, susceptibility to}
Species: Homo sapiens
Database: Harmonizome dataset OMIM Gene-Disease Associations
Link: http://www.omim.org/entry/181500
Set type: phenotype
Association: gene-phenotype associations by literature evidence for phenotype-causing gene mutations
Measurement: association by literature curation

Genes (9):
- COMT (catechol-O-methyltransferase)
- AKT1 (AKT serine/threonine kinase 1)
- CHI3L1 (chitinase 3 like 1)
- SYN2 (synapsin II)
- HTR2A (5-hydroxytryptamine receptor 2A)
- DISC1 (DISC1 scaffold protein)
- RTN4R (reticulon 4 receptor)
- DRD3 (dopamine receptor D3)
- MTHFR (methylenetetrahydrofolate reductase)
